Organism: Dictyostelium discoideum
Source: Gene Ontology annotations
Aspect: cellular component
Evidence codes: IBA biological aspect of ancestor

Genes annotated directly (1):
- DDB_G0278937 (hypothetical protein): part of, IBA

GO term: mitochondrial degradosome
A mitochondrial protein complex with 3' to 5' exoribonuclease activity that participates in intron-independent turnover and processing of mitochondrial transcripts. In humans, the mitochondrial degradosome is a pentameric complex, and in yeast it exists as a heterodimer.
Identifier: GO:0045025
Synonyms: mtEXO
Parent terms: is a mitochondrial protein-containing complex; is a exoribonuclease complex
